Organism: Bos taurus
Source: Gene Ontology annotations
Aspect: biological process
Evidence codes: IEA electronic annotation

Genes annotated directly (2):
- ILDR1 (immunoglobulin like domain containing receptor 1): involved in, IEA
- LSR (lipolysis stimulated lipoprotein receptor): involved in, IEA

GO term: protein localization to tricellular tight junction
A process in which a protein is transported to, or maintained in, a location within a tricellular tight junction.
Identifier: GO:0061833
Parent terms: is a protein localization to cell-cell junction
